# Zbtb2 (zinc finger and BTB domain containing 2) (part 1 of 2)

Organism: Mus musculus
Source: TFLink, small- and large-scale evidence

Targets (4934):
1110004F10Rik, 1500011B03Rik, 1600014C23Rik, 1700064H15Rik, 1810010H24Rik, 1810024B03Rik, 2310022A10Rik, 2310033P09Rik, 2310057M21Rik, 2310061I04Rik, 2700049A03Rik, 2810408A11Rik, 3110070M22Rik, 4930404H24Rik, 4930408O17Rik, 4930447C04Rik, 4930503L19Rik, 4930519P11Rik, 4930524J08Rik, 4930558K02Rik, 4933427D14Rik, 4933430I17Rik, 6430550D23Rik, 9030612E09Rik, 9130213A22Rik,
9430015G10Rik, A930002H24Rik, A930004D18Rik, Aaas, Aagab, Aamdc, Aamp, Aar2, Aars1, Aars2, Aasdh, Abca2, Abca3, Abcb6, Abcc10, Abcd1, Abcd4, Abce1, Abcf2, Abhd13, Abhd15, Abhd17a, Abhd17b, Abhd17c, Abhd18,
Abhd2, Abhd4, Abhd5, Abi2, Ablim1, Abraxas1, Abraxas2, Acaca, Acad10, Acad11, Acad12, Acap2, Acap3, Acbd3, Acbd4, Acbd5, Acbd6, Accs, Acin1, Ackr4, Aco2, Acot8, Acp2, Acp6, Acsf2,
Acsf3, Acsl1, Acsl6, Acss2, Actg1, Actl6a, Actn3, Actn4, Actr10, Actr3, Actr6, Acvr1, Acvr1b, Acvr2a, Acvr2b, Adam17, Adam23, Adam9, Adamts1, Adamtsl4, Adamtsl5, Adat3, Adck2, Adck5, Adcy3,
Adcy5, Add1, Adgrb1, Adgrb2, Adgrg2, Adgrl1, Adi1, Adipor1, Adipor2, Adk, Adnp, Adnp2, Ado, Adpgk, Adprh, Adprs, Adrm1, Aebp2, Aen, Afdn, Aff4, Afg2a, Aftph, Agap1, Agap3,
Agbl3, Agbl5, Agfg1, Aggf1, Agk, Agl, Ago1, Ago3, Ago4, Agpat1, Agpat2, Agpat3, Agpat5, Agps, Agrn, Agrp, Agtpbp1, Ahcyl1, Ahcyl2, Ahdc1, Ahi1, Ahsa1, AI854703, Aida, Aif1l,
Aig1, Aimp1, Ajuba, Ak3, Ak4, Ak6, Akain1, Akap1, Akap10, Akap11, Akap13, Akap7, Akap9, Akirin1, Akt1, Akt2, Aktip, Alad, Aldh7a1, Alg10, Alg12, Alg8, Alg9, Alkbh3, Alkbh4,
Alkbh5, Aloxe3, Als2, Als2cl, Alyref, Alyref2, Ambra1, Amdhd2, Amer3, Amfr, Amigo1, Amigo2, Amph, Amz2, Anapc10, Anapc11, Anapc13, Anapc15, Anapc2, Anapc7, Angel2, Ank, Ank1, Ankhd1, Ankib1,
Ankle2, Ankra2, Ankrd12, Ankrd24, Ankrd28, Ankrd33b, Ankrd40, Ankrd50, Ankrd52, Ankrd54, Ankrd6, Ankrd9, Anks1, Anks3, Anp32a, Anp32b, Antkmt, Anxa11, Ap1ar, Ap1g1, Ap1m1, Ap1s1, Ap2a1, Ap2b1, Ap2m1,
Ap2s1, Ap3b1, Ap3m1, Ap4b1, Ap4e1, Ap4m1, Ap5b1, Ap5m1, Apba2, Apbb1, Apbb2, Apbb3, Apc, Apeh, Apex1, Aph1a, Api5, App, Appl1, Appl2, Aqr, Arap1, Arap2, Arcn1, Arel1,
Arf1, Arf2, Arf3, Arf4, Arf5, Arfgap1, Arfgap2, Arfgef1, Arfgef2, Arfip1, Arfip2, Arfrp1, Arhgap1, Arhgap22, Arhgap29, Arhgap35, Arhgap44, Arhgdia, Arhgdig, Arhgef1, Arhgef10l, Arhgef11, Arhgef12, Arhgef16, Arhgef19,
Arhgef7, Arid1a, Arid1b, Arid2, Arid3b, Arid3c, Arid4a, Arid4b, Arih1, Arih2, Ark2n, Arl13b, Arl14ep, Arl15, Arl4a, Arl4c, Arl6ip4, Arl6ip6, Arl8a, Armc6, Armc8, Armh3, Arnt, Arpc4, Arpc5l,
Arpp19, Arrb1, Arrdc3, Arrdc4, Arsa, Arsg, Arsk, Arv1, Asap1, Asap2, Asb3, Asb6, Asb8, Ascc3, Ascl4, Asf1a, Ash1l, Ash2l, Asic1, Asl, Asphd2, Aspm, Aspscr1, Aste1, Atad2,
Atad3a, Atat1, Ate1, Atf1, Atf2, Atf6, Atf6b, Atf7ip, Atg10, Atg13, Atg16l1, Atg3, Atg4b, Atg5, Atl1, Atl2, Atl3, Atm, Atn1, Atosa, Atp11a, Atp13a1, Atp13a2, Atp13a3, Atp2a2,
Atp2b1, Atp2b2, Atp2c1, Atp5f1a, Atp5f1b, Atp5f1c, Atp5f1d, Atp5mc2, Atp5mc3, Atp5mk, Atp5pd, Atp5pf, Atp5po, Atp6v0b, Atp6v0c, Atp6v0d1, Atp6v1a, Atp6v1d, Atp6v1h, Atp9b, Atpaf1, Atpaf2, Atr, Atraid, Atrn,
Atrnl1, Atxn1l, Atxn2, Atxn2l, Atxn7l2, Atxn7l3, Atxn7l3b, AU040320, Aup1, Aurkaip1, Aven, Avl9, AW554918, Axin1, Axin2, Azi2, Azin1, B3galt1, B3galt4, B3galt6, B3gat3, B3gnt5, B3gnt7, B4galt1, B4galt2,
B4galt4, B4galt6, B4galt7, B4gat1, Babam2, Bacc1, Bach1, Bad, Bag4, Bag5, Bag6, Bahd1, Banf1, Banp, Bap1, Basp1, Batf3, Baz1b, Baz2a, Baz2b, Bbx, BC034090, Bcap29, Bcap31, Bcar1,
Bcar3, Bcat2, Bckdk, Bcl10, Bcl2, Bcl2l11, Bcl2l12, Bcl2l13, Bcl3, Bcl6, Bcl7a, Bcl7b, Bcl7c, Bcl9, Bcr, Bcs1l, Bdp1, Bend5, Bend6, Bend7, Bicd2, Bid, Birc2, Birc5, Birc6,
Bloc1s5, Bltp1, Bltp3a, Blzf1, Bmi1, Bmp1, Bmp2, Bmp2k, Bmp7, Bmpr1a, Bmpr2, Bod1, Bod1l, Bola1, Bola3, Boll, Bop1, Bora, Borcs5, Borcs6, Bptf, Braf, Brap, Brca1, Brca2,
Brd1, Brd10, Brd2, Brd3, Brd4, Brd9, Brdt, Brf1, Bri3, Brme1, Brms1, Brox, Brpf1, Brpf3, Brsk1, Brwd1, Bsdc1, Bsg, Btbd1, Btbd10, Btbd6, Btbd8, Btbd9, Btf3, Btg2,
Btrc, Bub3, Bud13, Bud31, Bysl, Bzw1, C1galt1, C1qbp, C1ql1, C2, C2cd2l, C2cd3, C730034F03Rik, C8g, Caap1, Cables2, Cabp7, Cachd1, Cacna1a, Cacna1c, Cacna1g, Cacna1h, Cacna2d1, Cacnb3, Cacng7,
Cactin, Cacybp, Cage1, Calcoco1, Calm1, Calm2, Calm3, Calr, Camk2d, Camk2g, Camk2n1, Camk2n2, Camsap1, Camsap2, Camta1, Camta2, Cant1, Cap1, Capn1, Capn15, Capns1, Caprin1, Caprin2, Capzb, Card10,
Carf, Carm1, Carmil1, Carnmt1, Casc3, Casd1, Caskin1, Casp9, Castor2, Catsper2, Catspere2, Catsperg1, Cav2, Cbarp, Cbfb, Cbln3, Cbx1, Cbx5, Cbx6, Cbx7, Cbx8, Cc2d1a, Cc2d1b, Ccar1, Ccar2,
Ccdc107, Ccdc122, Ccdc124, Ccdc126, Ccdc136, Ccdc137, Ccdc138, Ccdc146, Ccdc157, Ccdc163, Ccdc167, Ccdc17, Ccdc174, Ccdc3, Ccdc34, Ccdc47, Ccdc50, Ccdc59, Ccdc6, Ccdc66, Ccdc71, Ccdc74a, Ccdc77, Ccdc85c, Ccdc87,
Ccdc88a, Ccdc88c, Ccdc9, Ccdc92, Cchcr1, Ccm2, Ccn2, Ccnb2, Ccnc, Ccnd1, Ccnf, Ccng2, Ccnh, Ccnj, Ccnk, Ccnl1, Ccnl2, Ccnq, Ccnt1, Ccnt2, Ccny, Ccnyl1, Ccp110, Ccpg1, Ccs,
Ccsap, Cct4, Cct7, Cct8, Ccz1, Cd24a, Cd276, Cd2ap, Cd2bp2, Cd63, Cdan1, Cdc123, Cdc14a, Cdc16, Cdc26, Cdc27, Cdc34, Cdc37l1, Cdc40, Cdc42, Cdc42bpa, Cdc42bpb, Cdc42ep1, Cdc50a, Cdc7,
Cdc73, Cdca2, Cdca3, Cdca4, Cdca7, Cdh2, Cdh4, Cdipt, Cdiptos, Cdk11b, Cdk13, Cdk14, Cdk17, Cdk2ap1, Cdk4, Cdk5, Cdk5r1, Cdk5r2, Cdk5rap1, Cdk5rap2, Cdk7, Cdk8, Cdk9, Cdkl2, Cdkl3,
Cdkn1a, Cdkn1b, Cdkn2aip, Cdkn2d, Cdnf, Cdon, Cdr2, Cds2, Cdx1, Cdyl, Cdyl2, Cebpg, Cecr2, Celf1, Celf5, Celf6, Celsr1, Celsr2, Celsr3, Cenatac, Cenpb, Cenpl, Cenpp, Cenpu, Cep104,
Cep126, Cep128, Cep162, Cep170, Cep19, Cep290, Cep350, Cep44, Cep55, Cep57, Cep63, Cep76, Cep78, Cep83, Cep85, Cep95, Cept1, Cerkl, Cers1, Cers2, Cetn2, Cfap119, Cfap126, Cfap20, Cfap20dc,
Cfap210, Cfap298, Cfap52, Cfap97, Cfl2, Cggbp1, Chaf1a, Champ1, Chchd1, Chchd2, Chchd4, Chchd6, Chd1, Chd7, Chd8, Cherp, Chfr, Chic2, Chka, Chkb, Chmp1a, Chmp2a, Chmp3, Chmp4b, Chmp5,
Chmp6, Chmp7, Chn1, Chordc1, Chp1, Chpf, Chpt1, Chrac1, Chrna7, Chst10, Chst13, Chst2, Chst8, Chsy1, Chtf8, Chuk, Ciao1, Ciao2a, Ciao2b, Ciao3, Ciapin1, Cib1, Cibar1, Cic, Cilk1,
Cinp, Cipc, Cirsr, Cisd1, Cisd2, Ciz1, Ckap4, Clasp1, Clcn2, Clcn4, Clcn6, Clcn7, Cldn34c1, Clec16a, Clhc1, Clic4, Clint1, Clk2, Cln3, Clns1a, Clock, Clp1, Clpb, Clptm1, Clptm1l,
Clstn1, Cltc, Cluh, Cmip, Cmpk1, Cmss1, Cmtm4, Cmtm7, Cmtr2, Cnbd2, Cnbp, Cndp2, Cnep1r1, Cnih4, Cnn2, Cnn3, Cnnm4, Cnot10, Cnot11, Cnot12, Cnot2, Cnot3, Cnot7, Cnot8, Cnppd1,
Cnpy1, Cnpy3, Cnst, Cntrl, Coa4, Coa5, Coa8, Cobl, Cobll1, Cog3, Cog4, Cog5, Cog6, Cog7, Cog8, Col23a1, Col8a2, Commd1, Commd1b, Commd4, Commd5, Commd9, Comt, Cop1, Copb1,
Copg2, Coprs, Cops4, Cops7a, Cops8, Coq10b, Coq2, Coq5, Coq9, Coro1c, Coro2a, Cox14, Cox15, Cox16, Cox18, Cox20, Cox4i1, Cox5a, Cox6c, Cox7a2, Cpap, Cpeb2, Cpeb3, Cpne1, Cpsf1,
Cpsf3, Cpsf4, Cpsf7, Cpt1a, Crat, Crcp, Creb1, Creb3, Crebl2, Crebzf, Creld2, Crim1, Cript, Crk, Crlf2, Crlf3, Crot, Crtc2, Crtc3, Cryz, Cryzl1, Csde1, Csnk1a1, Csnk1e, Csnk1g2,
Csnk2a2, Csnk2b, Cspp1, Csrnp2, Csrp1, Csrp2, Cstf2, Cstf2t, Ctbp1, Ctbp2, Ctcf, Ctdnep1, Ctdp1, Ctdsp1, Ctdsp2, Ctdspl2, Ctif, Ctnna1, Ctnna3, Ctnnb1, Ctnnbip1, Ctnnbl1, Ctsa, Ctsd, Cttn,
Ctu1, Ctu2, Cuedc1, Cuedc2, Cul1, Cul3, Cul4a, Cul4b, Cul7, Cuta, Cutc, Cux1, Cux2, Cwc15, Cwc22, Cwc25, Cxxc1, Cxxc4, Cyb561, Cyb561d2, Cyb5d2, Cyb5r1, Cyb5r2, Cyb5rl, Cyc1,
Cycs, Cyfip1, Cyp1b1, Cyren, Cyrib, Cyth2, D16Ertd472e, D17H6S53E, D5Ertd579e, D630045J12Rik, D930048N14Rik, Daam1, Dab1, Dab2ip, Dact1, Dad1, Dag1, Dap3, Dapk2, Dapk3, Dars2, Daxx, Dazap1, Dbf4, Dbndd2,
Dbnl, Dbp, Dbr1, Dcaf10, Dcaf11, Dcaf15, Dcaf17, Dcaf5, Dcaf8, Dcdc2a, Dclk2, Dclre1a, Dclre1b, Dcp1a, Dcph1, Dctn1, Dctn5, Dcun1d1, Dcun1d3, Dcun1d4, Dcun1d5, Ddb1, Ddhd2, Ddi2, Ddit3,
Ddost, Ddr1, Ddx18, Ddx19a, Ddx20, Ddx21, Ddx23, Ddx31, Ddx39a, Ddx39b, Ddx3x, Ddx41, Ddx42, Ddx46, Ddx50, Ddx55, Ddx6, Deaf1, Dedd, Degs1, Dek, Dennd11, Dennd1a, Dennd1b, Dennd2a,
Dennd3, Dennd5a, Dennd5b, Dennd6a, Dennd6b, Denr, Depdc1b, Depdc5, Derl1, Derl2, Derpc, Desi1, Desi2, Det1, Dffa, Dffb, Dgat1, Dgcr6, Dgkz, Dguok, Dhodh, Dhps, Dhrs1, Dhrs13, Dhx16,
Dhx29, Dhx30, Dhx32, Dhx33, Dhx35, Dhx38, Dhx8, Diaph1, Dido1, Dip2c, Dipk1a, Dis3, Dis3l2, Disp3, Dixdc1, Dlat, Dlg1, Dlg5, Dlgap1, Dlgap3, Dlgap4, Dlk2, Dll3, Dlx2, Dmap1,
Dmd, Dmwd, Dmxl1, Dmxl2, Dna2, Dnaaf1, Dnaaf19, Dnai4, Dnai7, Dnaja1, Dnaja2, Dnaja3, Dnaja4, Dnajb12, Dnajb14, Dnajb5, Dnajc1, Dnajc10, Dnajc11, Dnajc13, Dnajc14, Dnajc16, Dnajc17, Dnajc18, Dnajc19,
Dnajc2, Dnajc21, Dnajc25, Dnajc3, Dnajc5, Dnajc6, Dnajc7, Dnajc9, Dnali1, Dnase1l1, Dnhd1, Dnm1, Dnm2, Dnmt3a, Dnmt3b, Dnpep, Dnttip1, Dnttip2, Dock1, Dock5, Dock7, Dock8, Dock9, Dohh, Dolk,
Donson, Dop1a, Dop1b, Dot1l, Dpagt1, Dpf1, Dph3, Dph5, Dpp8, Dpy19l1, Dpy19l4, Dpy30, Dpysl2, Dr1, Dram1, Dram2, Drap1, Draxin, Drg1, Drg2, Drosha, Dsn1, Dsp, Dst, Dstyk,
Dtnb, Dtwd1, Dtymk, Dus1l, Dus2, Dus4l, Dusp16, Dusp2, Dusp4, Dut, Dvl1, Dvl2, Dvl3, Dxo, Dym, Dync1h1, Dync1i2, Dync1li1, Dync1li2, Dync2h1, Dynll1, Dyrk1a, Dzank1, E2f3, E2f4,
E2f7, Eaf2, Eapp, Ears2, Ebag9, Ebf4, Ecd, Ecpas, Edem1, Edem3, Edf1, Eed, Eef1akmt2, Eef1akmt3, Eef1b2, Eef2, Eefsec, Eeig1, Eeig2, Eepd1, Efcab11, Efcab7, Efemp2, Efna2, Efr3a,
Eftud2, Egln1, Egln2, Ehmt2, Ei24, Eif1a, Eif1ad, Eif1b, Eif2a, Eif2ak2, Eif2b1, Eif2b4, Eif2s1, Eif3d, Eif3i, Eif3l, Eif4a1, Eif4a2, Eif4a3, Eif4b, Eif4e2, Eif4ebp2, Eif4enif1, Eif4g1, Eif4h,
Eif5a, Eif5a2, Eif5b, Eif6, Elac1, Elac2, Elavl2, Elavl4, Elf1, Elf2, Elk4, Elmo2, Elmod2, Elmod3, Elob, Eloc, Elof1, Elovl2, Elovl5, Elovl6, Elp5, Emc1, Emc10, Emc6, Emc8,
Emc9, Eme2, Emg1, Emid1, Eml1, Eml2, Eml3, Eml6, Enah, Endov, Enpp4, Entpd7, Entrep3, Eny2, Eogt, Ep400, Epb41, Epb41l4b, Epb41l5, Epc1, Epn1, Epo, Eprs1, Eps15, Erbb3,
Erbin, Erc1, Erc2, Ercc1, Ercc3, Ercc5, Ergic2, Ergic3, Erh, Eri1, Eri2, Eri3, Erich2, Erlec1, Erlin1, Erlin2, Ermp1, Ern1, Ero1a, Erp29, Erp44, Espl1, Esrra, Esyt2, Etf1,
Etfa, Etl4, Etnk1, Etnk2, Etv4, Etv5, Evi5, Exd1, Exd2, Exoc1, Exoc2, Exoc5, Exoc6, Exoc8, Exosc3, Exosc4, Exosc7, Ext1, Extl2, Extl3, Eya1, Ezr, Fa2h, Faap100, Faap20,
Fabp3, Fads2, Faf1, Faf2, Faim, Fam110b, Fam114a2, Fam120a, Fam131b, Fam133b, Fam135a, Fam13b, Fam13c, Fam149b, Fam161a, Fam162a, Fam168a, Fam168b, Fam169a, Fam171a1, Fam171a2, Fam174a, Fam181b, Fam185a, Fam193a,
Fam193b, Fam199x, Fam20b, Fam219b, Fam221b, Fam222a, Fam222b, Fam227b, Fam241b, Fam3c, Fam53a, Fam53c, Fam76a, Fam76b, Fam78b, Fam81a, Fam8a1, Fam98b, Fancc, Farp2, Farsa, Fasn, Fastkd3, Fat1, Fau,
Fbxl12, Fbxl14, Fbxl18, Fbxl19, Fbxl20, Fbxl3, Fbxl4, Fbxl5, Fbxo10, Fbxo11, Fbxo21, Fbxo22, Fbxo24, Fbxo30, Fbxo33, Fbxo34, Fbxo36, Fbxo38, Fbxo42, Fbxo43, Fbxo45, Fbxo46, Fbxo5, Fbxo9, Fbxw11,
Fbxw5, Fbxw7, Fbxw8, Fcf1, Fchsd2, Fdft1, Fdx2, Fdxacb1, Fech, Fem1a, Fem1b, Fem1c, Fen1, Fermt2, Ferry3, Fgf9, Fgfr1, Fgfr2, Fhdc1, Fhip2b, Fhl4, Fhod3, Ficd, Fign, Fignl1,
Fitm2, Fiz1, Fkbp15, Fkbp1a, Fkbp1b, Fkbp4, Fkbp8, Fkbp9, Fkrp, Fktn, Flad1, Flcn, Flii, Flywch1, Fmr1, Fn1, Fnbp1l, Fnbp4, Fndc11, Fndc3a, Fndc3b, Fndc5, Foxa3, Foxf1, Foxj1,
Foxj2, Foxj3, Foxk1, Foxk2, Foxl2, Foxm1, Foxn2, Foxn3, Foxo6, Foxp2, Foxp4, Foxred1, Foxred2, Fpgs, Fra10ac1, Frg2f1, Frmd4a, Frmpd1, Frs2, Frs3, Fscn1, Fsd1l, Fto, Furin, Fus,
Fut8, Fxn, Fxr1, Fxr2, Fyco1, Fyttd1, Fzd1, Fzd4, Fzd5, Fzd6, Fzr1, G2e3, G3bp1, G3bp2, Gab1, Gab2, Gabarapl2, Gabbr1, Gabpa, Gabpb1, Gabpb2, Gabrb3, Gadd45a, Gale, Galnt1,
Galnt10, Galnt2, Ganab, Gapvd1, Gar1, Garin5a, Garre1, Gars1, Gas2l1, Gatad1, Gatad2a, Gatad2b, Gatb, Gatc, Gatd1, Gba2, Gbf1, Gclm, Gdf1, Gdf11, Gdpgp1, Gemin4, Gemin7, Gen1, Get1,
Get4, Gfer, Gfm1, Gfod2, Gfus, Gga3, Ggact, Ggn, Ggnbp1, Ggnbp2, Ggps1, Ggt7, Ghitm, Gid4, Gid8, Gin1, Ginm1, Gins4, Gipc1, Gipc3, Git1, Git2, Gjb3, Gjc1, Gkap1,
Gla, Glcci1, Glce, Glis2, Glod4, Glrb, Glrx2, Glrx5, Gls2, Gltp, Glud1, Glul, Glyr1, Gm10306, Gm10549, Gm10762, Gm10840, Gm11175, Gm20390, Gm20431, Gm20458, Gm20503, Gm20517, Gm20695, Gm20715,
Gm21981, Gm21985, Gm21992, Gm26938, Gm27021, Gm28036, Gm28051, Gm28778, Gm3625, Gm37988, Gm42688, Gm42878, Gm43552, Gm43720, Gm49342, Gm49486, Gm527, Gm5447, Gm5468, Gm5475, Gm6658, Gm973, Gm9776, Gm9903, Gm9925,
Gm9955, Gmds, Gmeb1, Gmeb2, Gmfb, Gmfg, Gmnn, Gmppb, Gmpr2, Gna11, Gna12, Gnai1, Gnai2, Gnai3, Gnao1, Gnaq, Gnas, Gnb1, Gnb1l, Gnb2, Gne, Gng10, Gng12, Gng5, Gnl1,
Gnl3, Gnpda1, Gnptab, Gns, Golga1, Golga3, Golga4, Golga5, Golga7, Golgb1, Golm2, Golt1b, Gon7, Gopc, Gorasp2, Gosr2, Gpaa1, Gpank1, Gpatch11, Gpatch3, Gpatch8, Gpbp1, Gpbp1l1, Gpc1, Gpc2,
Gpd2, Gpn3, Gpr137, Gpr27, Gpr45, Gpr75, Gpr85, Gps1, Gps2, Gpsm1, Gpsm2, Gramd1a, Grb10, Grb2, Grcc10, Grhl1, Grid1, Grik2, Grik3, Grin1, Grip1, Grk2, Grk4, Grk6, Grn,
Gsdmd, Gse1, Gsk3a, Gsk3b, Gspt1, Gss, Gstcd, Gstm1, Gstz1, Gtf2a1, Gtf2a2, Gtf2b, Gtf2e2, Gtf2h1, Gtf2h2, Gtf2h3, Gtf2h4, Gtf2h5, Gtf2i, Gtf2ird1, Gtf3a, Gtf3c4, Gtf3c5, Gtf3c6, Gtpbp1,
Gtpbp10, Gtpbp2, Gtpbp4, Gucd1, Guf1, Guk1, Gxylt1, Gyg1, Gys1, H2ac20, H2az1, H2az2, H2bc21, H3-3a, H3c2, Hacd2, Hace1, Hagh, Hap1, Harbi1, Haspin, Hat1, Haus1, Haus2, Haus6,
Haus8, Hbegf, Hbp1, Hccs, Hcfc1, Hcfc1r1, Hcfc2, Hdac1, Hdac5, Hdac7, Hdgf, Hdhd2, Hdlbp, Heatr5a, Heatr5b, Heatr6, Hectd1, Hectd2, Hectd3, Helq, Helz, Hemk1, Hemk2, Hepacam2, Herc1,
Herc2, Herc3, Herc6, Herpud2, Hes1, Hexa, Hexd, Heyl, Hif1a, Higd2a, Hilpda, Hinfp, Hint3, Hip1, Hip1r, Hipk1, Hipk2, Hipk3, Hira, Hivep1, Hivep2, Hlf, Hmbox1, Hmces, Hmg20a,
Hmg20b, Hmga2, Hmgb1, Hmgb3, Hmgcl, Hmgxb3, Hmox1, Hmx2, Hmx3, Hnrnpa0, Hnrnpa1, Hnrnpa2b1, Hnrnpd, Hnrnpf, Hnrnph2, Hnrnph3, Hnrnpk, Hnrnpl, Hnrnpll, Hnrnpm, Hnrnpr, Hnrnpu, Hnrnpul1, Hnrnpul2, Homer1,
Homer2, Homer3, Hook3, Hormad1, Hoxa4, Hoxc13, Hoxd1, Hoxd13, Hoxd8, Hp1bp3, Hps3, Hps4, Hps5, Hras, Hs1bp3, Hs2st1, Hs6st2, Hsd17b4, Hsdl1, Hsf1, Hsp90ab1, Hsp90b1, Hspa14, Hspa4, Hspa4l,
Hspa5, Hspa8, Hspbap1, Hspbp1, Hspd1, Hspe1, Hsph1, Htr1d, Htra2, Hunk, Hycc2, Hyou1, Iba57, Ibtk, Ica1l, Icmt, Idh3g, Ier3ip1, Ifnar1, Ifrd2, Ift122, Ift172, Ift20, Ift25, Ift46,
Ift54, Ift56, Ift70a1, Ift70b, Ift80, Iftap, Igdcc4, Igf1r, Igf2bp2, Igf2bp3, Igfbp3, Igfbp4, Ighmbp2, Igsf9b, Ikzf2, Il17ra, Il3ra, Il6st, Ilf2, Ilf3, Ilk, Ilkap, Ilrun, Impa1, Impdh1,
Inafm2, Inca1, Incenp, Ing1, Ing2, Ing3, Ing4, Inhca, Inip, Ino80, Ino80c, Ino80d, Inpp4a, Inpp5d, Inpp5k, Inppl1, Ints1, Ints12, Ints4, Ints5, Ints6, Ints9, Invs, Ipmk, Ipo13,
Ipo5, Ipo9, Iqank1, Iqcc, Iqce, Iqch, Iqgap2, Iqsec1, Iqsec2, Irak1bp1, Irf2bp1, Irf2bp2, Irf3, Irs2, Irx2, Isca2, Iscu, Isg20l2, Isoc1, Isy1, Itfg2, Itga5, Itga9, Itgav, Itgb1,
Itgb1bp1, Itgb3bp, Itgb4, Itpk1, Itpkc, Itsn1, Itsn2, Jade1, Jade3, Jak2, Jam2, Jarid2, Jcad, Jdp2, Jmjd6, Jmy, Josd2, Jph3, Jtb, Junb, Jup, Kank2, Kank4, Kansl1, Kansl1l,
Kansl3, Kat14, Kat2b, Kat6a, Kat6b, Kat7, Kat8, Katnal1, Kbtbd2, Kbtbd4, Kbtbd7, Kcnab2, Kcnb1, Kcnc1, Kcnd3, Kcnh1, Kcnh3, Kcnj4, Kcnk12, Kcnn2, Kcnq3, Kcnq4, Kctd11, Kctd13, Kctd15,
Kctd2, Kctd20, Kctd21, Kctd5, Kctd6, Kctd9, Kdelr2, Kdf1, Kdg4, Kdm1a, Kdm1b, Kdm2b, Kdm3a, Kdm3b, Kdm4c, Kdm4d, Kdm5a, Kdm5b, Kdm5c, Kdm6a, Kdm8, Keap1, Khdc4, Khdrbs1, Khnyn,
Kiaa0100, Kiaa1522, Kif13a, Kif13b, Kif18b, Kif1b, Kif1c, Kif20b, Kif21a, Kif26b, Kif2a, Kif3b, Kif3c, Kif7, Kifap3, Kifc5b, Kin, Kiss1r, Kitl, Klf10, Klf13, Klf15, Klf16, Klf2, Klf3,
Klf4, Klf7, Klhdc1, Klhdc10, Klhdc2, Klhdc4, Klhdc8b, Klhl11, Klhl15, Klhl2, Klhl22, Klhl26, Klhl28, Klhl29, Klhl35, Klhl8, Kmt2a, Kmt2b, Kmt2d, Kmt2e, Kmt5a, Kmt5b, Knl1, Knstrn, Kpna1,
Kpna4, Kpnb1, Krabd3, Kras, Krcc1, Kremen1, Krit1, Krr1, Krtcap2, Ksr2, Ktn1, Kxd1, L2hgdh, L3mbtl3, Lacc1, Lama1, Lamc1, Lamc2, Lamp1, Lamtor1, Lamtor2, Lamtor3, Laptm4b, Larp1, Larp7,
Lars1, Lars2, Lasp1, Lats1, Lats2, Lbx1, Lcmt2, Lcorl, Ldah, Ldb1, Ldha, Ldlrad3, Ldlrad4, Ldlrap1, Lemd1, Lemd2, Leo1, Leprot, Letm2, Letmd1, Lgals8, Lgalsl, Lhb, Lhfpl2, Lhpp,
Lhx4, Lhx5, Lias, Lifr, Lig4, Limch1, Limd1, Limd2, Lin54, Lin9, Llgl1, Lmbrd1, Lmf1, Lmna, Lmnb1, Lmnb2, Lmo4, Lnpep, Lonp1, Lonp2, Loxl4, Lpar2, Lpcat3, Lpcat4, Lpgat1,
Lpin1, Lpin2, Lrch3, Lrch4, Lrfn1, Lrig2, Lrig3, Lrmda, Lrp11, Lrp12, Lrp2, Lrp3, Lrp4, Lrp5, Lrp6, Lrp8, Lrpprc, Lrrc1, Lrrc2, Lrrc40, Lrrc41, Lrrc42, Lrrc46, Lrrc47, Lrrc4b,
Lrrc51, Lrrc56, Lrrc57, Lrrc58, Lrrc59, Lrrc73, Lrrc75a, Lrrc8a, Lrrc8b, Lrrc8c, Lrrc8d, Lrrfip2, Lrriq4, Lrwd1, Lsg1, Lsm1, Lsm11, Lsm14a, Lsm14b, Lsm2, Lsm3, Lsm4, Lsm5, Lsm6, Ltbp4,
Ltk, Luc7l, Luc7l3, Lypla1, Lypla2, Lyrm1, Lyrm2, Lyrm9, Lysmd2, Lyst, Lzic, Lztfl1, Lztr1, Lzts2, M6pr, Macf1, Maco1, Macrod1, Macroh2a1, Mad1l1, Mad2l1, Madd, Maea, Maf1, Maff,
Mageb3, Magi3, Maip1, Maml3, Man1a2, Man1b1, Man2a1, Man2a2, Man2c1, Manbal, Maneal, Map1lc3a, Map1lc3b, Map2k2, Map2k5, Map2k7, Map3k1, Map3k10, Map3k11, Map3k20, Map3k3, Map3k4, Map3k5, Map3k7, Map3k9,
Map4, Map4k2, Map4k3, Map4k4, Map4k5, Map6, Map7, Map7d2, Mapda, Mapk11, Mapk14, Mapk1ip1, Mapk1ip1l, Mapk6, Mapk8, Mapk8ip1, Mapk9, Mapkap1, Mapkapk5, Mapre1, Mapt, Marchf5, Marchf6, Marchf7, Marchf8,
Marchf9, Mark4, Mars1, Mars2, Marveld1, Marveld2, Maskbp3, Mast2, Mat2b, Mau2, Max, Mb21d2, Mbd2, Mbd4, Mbd5, Mbd6, Mblac2, Mbnl1, Mbtd1, Mbtps1, Mbtps2, Mcat, Mcf2l, Mcm3ap, Mcm7,
Mcm8, Mcmbp, Mcoln1, Mcrip1, Mcrs1, Mcts2, Mdc1, Mdh1, Mdh2, Mdk, Mdm2, Me2, Med12, Med12l, Med13, Med13l, Med15, Med17, Med20, Med22, Med25, Med26, Med28, Med30, Med31,
Med4, Med6, Med7, Mef2a, Mef2d, Meig1, Meiosin, Meis2, Memo1, Mepce, Mesd, Metap1d, Metrn, Mettl1, Mettl14, Mettl15, Mettl17, Mettl18, Mettl23, Mettl25, Mettl25b, Mettl28, Mettl4, Mettl5, Mettl8,
Mettl9, Mex3b, Mex3c, Mex3d, Mfap3, Mfap3l, Mff, Mfn1, Mfn2, Mfsd1, Mfsd11, Mfsd12, Mga, Mgat1, Mgat2, Mgat3, Mgat4b, Mgll, Mgme1, Mia2, Mia3, Mib1, Micos10, Micu2, Mief1,
Mien1, Mier1, Mier2, Mier3, Mif4gd, Miga1, Mindy1, Mink1, Minpp1, Mios, Mipep, Mipol1, Mis12, Mis18bp1, Misp3, Mitd1, Mix23, Mkks, Mkrn1, Mkrn2, Mkx, Mlec, Mlf2, Mllt1, Mllt10,
Mllt6, Mlst8, Mmaa, Mmab, Mmachc, Mmadhc, Mmd, Mmgt1, Mmgt2, Mmp11, Mmp24, Mms19, Mnat1, Mnmip1, Mnt, Mob1a, Mob1b, Mob2, Mob4, Mogs, Mon1a, Mon1b, Mon2, Morc2a, Morc4,
Morf4l1, Morf4l2, Morn1, Mosmo, Mpc2, Mpdu1, Mpdz, Mpg, Mphosph8, Mplkip, Mpp3, Mpped2, Mprip, Mpv17l, Mpzl1, Mre11a, Mreg, Mrfap1, Mrm3, Mroh1, Mroh8, Mrpl1, Mrpl10, Mrpl11, Mrpl12,
Mrpl13, Mrpl14, Mrpl18, Mrpl2, Mrpl20, Mrpl21, Mrpl24, Mrpl30, Mrpl32, Mrpl37, Mrpl39, Mrpl4, Mrpl40, Mrpl42, Mrpl43, Mrpl44, Mrpl46, Mrpl48, Mrpl49, Mrpl52, Mrpl57, Mrpl58, Mrpl9, Mrps10, Mrps11,
Mrps15, Mrps16, Mrps18b, Mrps18c, Mrps2, Mrps21, Mrps25, Mrps27, Mrps31, Mrps33, Mrps34, Mrps5, Mrps7, Mrtfa, Mrtfb, Mrto4, Msantd2, Msantd3, Msh4, Msi2, Msl1, Msl2, Msrb3, Mt2, Mta1
